# WAY-313080

Organism: Homo sapiens
Source: Probes & Drugs

Targets (6):
- MAPT (microtubule associated protein tau): biochemical pActivity 4.55
- FTL (ferritin light chain): biochemical pActivity 5.2
- LMNA (lamin A/C): biochemical pActivity 4.6
- AMPC: biochemical pActivity 4.0
- GAA (alpha glucosidase): biochemical pActivity 5.0
- NPSR1 (neuropeptide S receptor 1): biochemical pActivity 5.0
